SMAD4 (SMAD family member 4)
Homo sapiens, ChEA3 tissue library, lung

Content: genes co-expressed with the factor in samples of this tissue

Co-expressed genes (300):
DYRK1A, DDX17, KIDINS220, ZC3H11A, DOP1A, LIFR, AKAP11, KCTD12, HIPK3, QKI, GAB1, BLTP1, BMPR2, TCF4, SF3B1, DDX6, DOCK4, MACF1, RBM26, CASD1, SP1, BRAF, PTPRG, DMTF1, EPB41L5,
ZDHHC17, RUFY3, SETBP1, ZMYM2, PJA2, ATG2B, SCN7A, PBRM1, NR2C2, SENP6, ZBTB40, NEBL, TANC1, AFDN, EIF4EBP2, MBNL2, FEM1B, MPDZ, OGA, KLHL24, TIA1, DMXL1, MED13L, ZNF704, ZNF24,
NKTR, SOS2, FBXL3, KIAA0408, AFF1, UTRN, MARF1, MED13, AXIN2, SCAF8, PHF10, RGL1, GUCY1A2, PCM1, MIB1, PUM2, ZMYM4, SLC25A36, UNC13B, PAFAH1B1, APBB2, MEF2A, WDFY3, EDNRA, MYH10,
CREBZF, SETD2, NFIB, ADGRL2, DPYSL2, IGSF10, ZNF248, SCARB2, TBC1D9, TOP2B, SMARCA2, TACC1, TP53INP1, PHF3, DCHS1, FZD1, SPG11, ARHGAP31, ZFYVE16, VPS13D, MATR3, FRY, BMP5, GPRASP1, ZNF532,
LIMD1, MAGI3, UBR3, BTAF1, SH3D19, ZMYND11, TNS1, KDR, SLK, TNKS, NPNT, ABCA8, RASL12, CTDSP2, NDNF, FAT4, HMCN1, RNF169, CCNT2, MTR, WWC2, RAPGEF5, TTC3, IL6ST, TNKS2,
ITGA8, RALGAPA2, OGT, ZBTB44, PRDM6, CDK13, ELK4, PREX2, AFF4, ADD1, MAN1A1, MED23, DESI2, TBC1D2B, PIK3CA, COL6A6, NHSL1, LRIG1, ROBO2, DOCK9, ADH1B, RAVER2, CYBRD1, SHROOM4, DLC1,
PTPRD, SECISBP2L, WSB1, SRSF11, NUP58, SLF2, TAPT1, SPRED1, PDZRN3, MAP3K4, UBR2, C2CD5, HECW2, ZXDC, MAP3K2, RGPD6, KIAA0232, SAP30L, ZNF608, TBC1D12, ANKRD50, HECTD2, UBN2, HERC1, KITLG,
SMAD5, APC, WDR11, TBCEL, SLC35E2B, MECOM, RNF146, SPATA6, CLASP2, PHACTR2, DOCK1, MEX3C, PGAP1, MYO1B, EPC2, ABCA5, PPP1R12B, KAT6B, PHIP, ARHGEF12, SELENOP, SESN3, NKD1, CADPS2, ZFYVE9,
EVI5, SLC25A27, TGFBR2, PHF2, HP1BP3, DICER1, PLXNA2, SEMA6D, AQP4, POGK, SPAG9, CACHD1, PDZD2, LMO7, ARHGEF7, SPTBN1, RAB11FIP2, DNAAF9, C5orf24, PCMTD2, PIK3C2A, EOGT, CRYBG3, LRCH1, CD93,
SORBS1, LAMA4, ADGRF5, ZNF516, ARGLU1, PTPRM, PDCD6IP, POLI, SEMA6A, ALMS1, STAM2, LATS1, NR3C2, KIF13A, KMT2C, CGNL1, PRKAR1A, KANSL1L, COL21A1, SIK2, CHD6, RBMS2, B3GALT2, VPS54, EDNRB,
SP3, PTPN21, ARHGEF2, RANBP2, FNIP2, ECM2, HNRNPH1, PTPN13, HELZ, USP24, DST, STARD9, ANOS1, GOLGA8A, ZNF197, TBX4, CCDC14, FREM2, FCHSD2, HECTD4, RBM5, WDR26, ASH1L, ERG, TNS2,
ARHGEF11, ULK2, TRIM33, SNX30, SPECC1L, HCFC2, RBSN, PLEKHH2, PAXBP1, ZBTB37, NSD1, FCHO2, DAAM2, SPON1, ASAP3, FBXO11, TSPAN12, CCDC50, ZNF423, APPBP2, NSD3, PUM1, C1QTNF7, TCF12, PAN2
